# GOCC_FAR_SIP_STRIPAK_COMPLEX

Organism: Mus musculus
Source: MSigDB 2026.2.Mm, GO cellular component

FAR/SIP/STRIPAK complex

Members (17):
Cttnbp2, Cttnbp2nl, Mob4, Pdcd10, Ppp2ca, Ppp2cb, Ppp2r1a, Sike1, Slmap, Stk24, Stk25, Stk26, Strip1, Strip2, Strn, Strn3, Strn4

Exact source: GO:0090443
